Organism: Homo sapiens
Source: CellMarker 2.0
Tissue: Intestine
Condition: Metastatic colorectal cancer

Marker genes (1):
- MS4A1 (membrane spanning 4-domains A1): reported as CD20; experiment (PMID 32923167)

Cell type: B cell, Intestine, Metastatic colorectal cancer
Cell Ontology: CL:0000236
Papers: Metastasis immune-based scores predict patient survival. Oncoimmunology 2020 (PMID 32923167)
